Organism: Drosophila melanogaster
Source: FlyBase phenotype annotations (phenotypic class, or the anatomical structure affected)

Genes whose perturbation gives this phenotype (5):
- brk (brinker): brk<E427> PMID:10727857
- Delta (delta): Delta<RevF10> PMID:9169848; Delta<RevF10> (germline clone) PMID:9169848
- N (Notch): N<55e11> (germline clone) PMID:9169848
- pros (prospero): pros<17> PMID:10903176; pros<I13> PMID:10903176; pros<m4> PMID:10903176
- SoxN (SoxNeuro): SoxN<GA1192> PMID:12183372; SoxN<U6-35> PMID:12183374

Phenotype: neuroblast NB7-4
Neuroblast that generates several glia during the embryonic stage, including channel, subperineurial and cell body glia, as well as interneurons (Schmid et al., 1999; Beckervordersandforth et al., 2008). In the embryo, one of these cells can be found in each hemisegment from S1-A8 (Birkholz et al., 2013; Urbach et al., 2016). In the larva, it resumes proliferation in segments S3 to A1 (Lacin and Truman, 2016). The neurons that develop from this neuroblast after larval hatching form postembryonic lineage 23, which has its cell bodies located laterally, just ventral to the neuropil (Birkholz et al., 2015; Lacin and Truman, 2016).
Identifier: FBbt:00001381
Synonyms: lineage 23 neuroblast; lineage NB7-4 neuroblast; NB 23; neuroblast 23; neuroblast NB7-4
Parent terms: is a stage 1 neuroblast; is a neuroglioblast; is a segmentally-repeated neuroblast
